Organism: Saccharomyces cerevisiae S288C
Source: Gene Ontology annotations
Aspect: cellular component
Evidence codes: IBA biological aspect of ancestor; IDA direct assay; IEA electronic annotation

Genes annotated directly (6):
- GYP1 (GTPase-activating protein GYP1): located in, IEA
- PSD2 (phosphatidylserine decarboxylase 2): located in, IEA
- SEC18 (AAA family ATPase SEC18): is active in, IBA
- USO1 (Uso1p): is active in, IBA
- VPS8 (CORVET complex membrane-binding subunit VPS8): located in, IEA
- YPT1 (Rab family GTPase YPT1): located in, IDA PMID:12802060

Further genes annotated to more specific terms (31):
AGE2 ANP1 AUR1 ECM30 FAR11 FAR3 GDT1 GEA1 GEA2 GEF1 GNT1 GOS1 GOT1 HOC1 KRE2 LDB19 MNN10 MNN11 MNN9 MSC2 OCH1 OPT2 SAC1 SED5 SFT1
SFT2 SWH1 VAN1 VPS74 YKT6 YOL107W

GO term: Golgi stack
The set of thin, flattened membrane-bounded compartments, called cisternae, that form the central portion of the Golgi complex. The stack usually comprises cis, medial, and trans cisternae; the cis- and trans-Golgi networks are not considered part of the stack.
Identifier: GO:0005795
Synonyms: Golgi cisternae
Parent terms: is a Golgi apparatus subcompartment
Child terms with annotated genes: Golgi cisterna (31)
